Organism: Sus scrofa
Source: Gene Ontology annotations
Aspect: biological process
Evidence codes: IDA direct assay; IEA electronic annotation; ISS sequence or structural similarity

Genes annotated directly (7):
- CHI3L1 (chitinase 3 like 1): involved in, IEA; ISS
- DUOX1 (dual oxidase 1): involved in, IEA; ISS
- F2R (coagulation factor II thrombin receptor): involved in, ISS; IEA
- LEP (leptin): involved in, ISS; IEA
- NOS2 (nitric oxide synthase 2): involved in, ISS; IEA
- PLA2G1B (phospholipase A2 group IB): acts upstream of, IDA PMID:15528384
- RAB1A (RAB1A, member RAS oncogene family): involved in, ISS

Genes annotated directly: involved in, IEA (31):
ADIPOQ, AFAP1L2, CD2, CD244, CD74, CLEC7A, ELANE, F2RL1, GDF2, HYAL2, IL17D, IL6, LAMTOR5, LBP, MAVS, MYD88, PRKD2, RIGI, RIPK1, SERPINE1, SYK, TIRAP, TLR1, TLR2, TLR4,
TLR7, TLR8, TLR9, TNF, WNT5A, ZNF580

GO term: positive regulation of interleukin-8 production
Any process that activates or increases the frequency, rate, or extent of interleukin-8 production.
Identifier: GO:0032757
Synonyms: positive regulation of IL-8 production; up regulation of interleukin-8 production; up-regulation of interleukin-8 production; upregulation of interleukin-8 production
Parent terms: is a positive regulation of cytokine production; is a regulation of interleukin-8 production
Regulates: positively regulates interleukin-8 production
